Organism: Bos taurus
Source: Gene Ontology annotations
Aspect: biological process
Evidence codes: IBA biological aspect of ancestor

Genes annotated directly (3):
- PDIK1L (PDLIM1 interacting kinase 1 like): involved in, IBA
- PKMYT1 (protein kinase, membrane associated tyrosine/threonine 1): involved in, IBA
- STK35 (serine/threonine kinase 35): involved in, IBA

GO term: negative regulation of G2/MI transition of meiotic cell cycle
Any signaling pathway that decreases or inhibits the activity of a cell cycle cyclin-dependent protein kinase to modulate the switch from G2 phase to MI phase of the meiotic cell cycle.
Identifier: GO:0110031
Parent terms: is a regulation of G2/MI transition of meiotic cell cycle; is a negative regulation of meiotic cell cycle phase transition; is a negative regulation of cell cycle G2/M phase transition
Regulates: negatively regulates G2/MI transition of meiotic cell cycle
